Organism: Macaca mulatta
Source: Gene Ontology annotations
Aspect: biological process
Evidence codes: IBA biological aspect of ancestor; IEA electronic annotation

Genes annotated directly (3):
- SLC6A8 (solute carrier family 6 member 8): involved in, IEA
- SLC16A12 (solute carrier family 16 member 12): involved in, IBA; IEA
- SLC16A9 (solute carrier family 16 member 9): involved in, IEA

GO term: creatine transmembrane transport
The directed movement of creatine across a membrane.
Identifier: GO:0015881
Parent terms: is a monocarboxylic acid transport; is a modified amino acid transport; is a carboxylic acid transmembrane transport
